Gene set: PMC2824633__F4
Species: Homo sapiens
Database: Harmonizome dataset PFOCR Pathway Figure Associations 2023
Description: Cyclin D3-specific deregulated genes and their functional networks (Pathway Figure Optical Character Recognition, )
Study: PMC2824633
Link: https://pfocr.wikipathways.org/figures/PMC2824633__F4.html
Set type: pathway

Genes (28):
DBF4, DLL1, ARL6IP5, PLAGL1, RAB27A, SGK3, WBP4, CDK6, ZNF91, TFPI, ARMC8, CRLF3, IFIT2, CCND3, RYR1, SERBP1, CDKN1A, PDCD4, TIA1, CUL3, BCAT1, SETD7, GANAB, SKP2, SLC39A6,
BEX2, PPP2CB, TRIOBP
